# regulation of hemopoiesis

Organism: Homo sapiens
Source: Gene Ontology annotations
Aspect: biological process
Further genes annotated only to more specific terms: 357
Evidence codes: IBA biological aspect of ancestor; IDA direct assay; IEA electronic annotation; IMP mutant phenotype; ISS sequence or structural similarity; NAS non-traceable author statement

Any process that modulates the frequency, rate or extent of hemopoiesis.

Genes annotated directly (12):
- BRD1 (bromodomain containing 1): involved in, NAS PMID:16387653
- BRPF1 (bromodomain and PHD finger containing 1): involved in, NAS PMID:16387653
- BRPF3 (bromodomain and PHD finger containing 3): involved in, NAS PMID:16387653
- GFI1B (growth factor independent 1B transcriptional repressor): involved in, IBA
- ING5 (inhibitor of growth family member 5): involved in, NAS PMID:16387653
- KAT6A (lysine acetyltransferase 6A): involved in, NAS PMID:16387653
- KAT6B (lysine acetyltransferase 6B): involved in, NAS PMID:16387653
- MEAF6 (MYST/Esa1 associated factor 6): involved in, NAS PMID:16387653
- MPL (MPL proto-oncogene, thrombopoietin receptor): involved in, IDA PMID:37633268
- MYSM1 (Myb like, SWIRM and MPN domains 1): involved in, IMP PMID:26220525
- PTN (pleiotrophin): involved in, ISS; IEA
- THPO (thrombopoietin): involved in, IDA PMID:37633268

Genes annotated directly: involved in, IEA (4):
ATG7 NOTCH2 STAT5A STAT5B

Complexes and other annotated entities (7):
- MORF1 histone acetyltransferase complex: involved in, NAS PMID:16387653
- MORF2 histone acetyltransferase complex: involved in, NAS PMID:16387653
- MORF3 histone acetyltransferase complex: involved in, NAS PMID:16387653
- MOZ1 histone acetyltransferase complex: involved in, NAS PMID:16387653
- MOZ2 histone acetyltransferase complex: involved in, NAS PMID:16387653
- MOZ3 histone acetyltransferase complex: involved in, NAS PMID:16387653
- Thrombopoietin receptor-ligand complex: involved in, IDA PMID:37633268

Identifier: GO:1903706
Synonyms: regulation of blood cell biosynthesis; regulation of blood cell formation; regulation of haemopoiesis; regulation of hematopoiesis
Parent terms: is a regulation of immune system process; is a regulation of cell development; is a regulation of multicellular organismal development
Regulates: regulates hemopoiesis
Child terms with annotated genes: regulation of myeloid cell differentiation (179); regulation of leukocyte differentiation (296); negative regulation of hemopoiesis (114); positive regulation of hemopoiesis (170); regulation of osteoclast development (7)
